prostaglandin metabolic process
Gallus gallus, Gene Ontology annotations

The chemical reactions and pathways involving prostaglandins, any of a group of biologically active metabolites which contain a cyclopentane ring due to the formation of a bond between two carbons of a fatty acid. They have a wide range of biological activities.

Identifier: GO:0006693
Synonyms: prostaglandin metabolism
Parent terms: is a prostanoid metabolic process
Child terms with annotated genes: prostaglandin biosynthetic process (10)
Aspect: biological process
Evidence codes: IBA biological aspect of ancestor; IEA electronic annotation; ISS sequence or structural similarity

Genes annotated directly (3):
- PTGR2 (prostaglandin reductase 2): involved in, IEA; IBA
- ACOX1 (acyl-CoA oxidase 1): involved in, IEA
- HPGDS (hematopoietic prostaglandin D synthase): involved in, ISS; IEA

Further genes annotated to more specific terms (10):
CD74, DAGLB, MIF, PLA2G10, PLA2G4A, PTGES2, PTGES3, PTGS1, PTGS2, TBXAS1
